Organism: Caenorhabditis elegans
Source: WormEnrichr library GO Molecular Function 2018
Set type: genes annotated to a Gene Ontology molecular function

Genes (21):
- ccnk-1 (Cyclin-like domain-containing protein)
- cic-1 (Cyclin-C)
- cit-1.1 (Cyclin-T1.1)
- cit-1.2 (Cyclin-T1.2)
- cki-2 (Cyclin-dependent kinase inhibitor domain-containing protein)
- cks-1 (Cyclin-dependent kinases regulatory subunit)
- cya-1 (G2/mitotic-specific cyclin-A1)
- cya-2 (Cyclin-like domain-containing protein)
- cyb-1 (G2/mitotic-specific cyclin-B1)
- cyb-2.1 (G2/mitotic-specific cyclin-B)
- cyb-2.2 (Cyclin N-terminal domain-containing protein)
- cyb-3 (G2/mitotic-specific cyclin-B3)
- cyd-1 (G1/S-specific cyclin-D)
- cye-1 (G1/S-specific cyclin-E)
- cyh-1 (Cyclin-H)
- cyl-1 (Cyclin L homolog cyl-1)
- cyy-1 (Cyclin-Y)
- T12C9.7 (CYCLIN domain-containing protein;Cyclin-like domain-containing protein)
- W05G11.2 (pseudo)
- wee-1.3 (Membrane-associated tyrosine- and threonine-specific cdc2-inhibitory kinase wee-1.3)
- Y71G12B.27 (Cyclin-dependent kinases regulatory subunit)

Gene list: cyclin-dependent protein serine/threonine kinase regulator activity (GO:0016538)
